Gene list: GOMF_OXIDATIVE_RNA_DEMETHYLASE_ACTIVITY
Species: Homo sapiens
Database: MSigDB 2026.2.Hs, GO molecular function
Description: oxidative RNA demethylase activity
Exact source: GO:0035515

Members (8):
- ALKBH1 (alkB homolog 1, histone H2A dioxygenase)
- ALKBH3 (alkB homolog 3, alpha-ketoglutarate dependent dioxygenase)
- ALKBH5 (alkB homolog 5, RNA demethylase)
- ALKBH7 (alkB homolog 7, RNA demethylase)
- FTO (FTO alpha-ketoglutarate dependent dioxygenase)
- JMJD6 (jumonji domain containing 6, arginine demethylase and lysine hydroxylase)
- METTL3 (methyltransferase 3, N6-adenosine-methyltransferase complex catalytic subunit)
- METTL4 (methyltransferase 4, N6-adenosine)
